sebaceous gland development
Homo sapiens, Gene Ontology annotations

The process whose specific outcome is the progression of the sebaceous gland over time, from its formation to the mature structure.

Identifier: GO:0048733
Parent terms: is a gland development; part of skin development
Child terms with annotated genes: sebaceous gland cell differentiation (1)
Aspect: biological process
Evidence codes: IEA electronic annotation; IMP mutant phenotype

Genes annotated directly (2):
- ACER1 (alkaline ceramidase 1): involved in, IEA
- WNT10A (Wnt family member 10A): involved in, IMP PMID:19559398

Further genes annotated to more specific terms (1):
GATA6
